SBK3 (SH3 domain binding kinase family member 3)
Homo sapiens, KEA3, STRING library

Content: functional partners from STRING

Associated proteins (49):
- A1BG-AS1 (A1BG antisense RNA 1)
- ADRA2B (adrenoceptor alpha 2B)
- AKT1S1 (AKT1 substrate 1)
- ANKRD2 (ankyrin repeat domain 2)
- BDH1 (3-hydroxybutyrate dehydrogenase 1)
- BDKRB1 (bradykinin receptor B1)
- CLDN10 (claudin 10)
- CTIF (cap binding complex dependent translation initiation factor)
- DNPEP (aspartyl aminopeptidase)
- EPN1 (epsin 1)
- EXOSC2 (exosome component 2)
- FAM86B1 (family with sequence similarity 86 member B1 (gene/pseudogene))
- FOXN1 (forkhead box N1)
- GATAD2B (GATA zinc finger domain containing 2B)
- IGFBP3 (insulin like growth factor binding protein 3)
- INPP4A (inositol polyphosphate-4-phosphatase type I A)
- INPPL1 (inositol polyphosphate phosphatase like 1)
- IQSEC2 (IQ motif and Sec7 domain ArfGEF 2)
- LMTK2 (lemur tail kinase 2)
- LRRC52 (leucine rich repeat containing 52)
- MAN2C1 (mannosidase alpha class 2C member 1)
- MANBA (mannosidase beta)
- MAP3K9 (mitogen-activated protein kinase kinase kinase 9)
- MAPKAP1 (MAPK associated protein 1)
- MIF4GD (MIF4G domain containing)
- MLKL (mixed lineage kinase domain like pseudokinase)
- MYOM3 (myomesin 3)
- NDUFB4 (NADH:ubiquinone oxidoreductase subunit B4)
- NEK10 (NIMA related kinase 10)
- NEK5 (NIMA related kinase 5)
- PKDCC (protein kinase domain containing, cytoplasmic)
- POMK (protein O-mannose kinase)
- RET (ret proto-oncogene)
- RHOT1 (ras homolog family member T1)
- RHOT2 (ras homolog family member T2)
- RPS6KL1 (ribosomal protein S6 kinase like 1)
- SBK1 (SH3 domain binding kinase 1)
- SBK2 (SH3 domain binding kinase family member 2)
- SGK1 (serum/glucocorticoid regulated kinase 1)
- SGK3 (serum/glucocorticoid regulated kinase family member 3)
- SLA2 (Src like adaptor 2)
- SLC26A10P (solute carrier family 26 member 10, pseudogene)
- TBCK (TBC1 domain containing kinase)
- TEX14 (testis expressed 14, intercellular bridge forming factor)
- TM6SF1 (transmembrane 6 superfamily member 1)
- TM6SF2 (transmembrane 6 superfamily member 2)
- TMC6 (transmembrane channel like 6)
- TMEM201 (transmembrane protein 201)
- TNNT1 (troponin T1, slow skeletal type)
